# cpap

Organism: Homo sapiens
Source: Harmonizome dataset GeneRIF Biological Term Annotations
Set type: biological term
Association: gene-biological term associations from literature-supported statements describing functions of genes
Measurement: association by literature curation

Genes (15):
- CEP120 (centrosomal protein 120)
- SPICE1 (spindle and centriole associated protein 1)
- NFKB1 (nuclear factor kappa B subunit 1)
- STAT5B (signal transducer and activator of transcription 5B)
- CEP152 (centrosomal protein 152)
- LEP (leptin)
- STAT5A (signal transducer and activator of transcription 5A)
- PLK4 (polo like kinase 4)
- TNKS (tankyrase)
- YWHAQ (tyrosine 3-monooxygenase/tryptophan 5-monooxygenase activation protein theta)
- STIL (STIL centriolar assembly protein)
- PLK2 (polo like kinase 2)
- CPAP (centrosome assembly and centriole elongation protein)
- CNTROB (centrobin, centriole duplication and spindle assembly protein)
- CCP110 (centriolar coiled-coil protein 110)
